GO term: NADH dehydrogenase (quinone) (non-electrogenic) activity
Species: Xenopus tropicalis
Database: Gene Ontology annotations
Description: Catalysis of the reaction: NADH + H+ + a quinone = NAD+ + a quinol.
Identifier: GO:0050136
Parent terms: is a NADH dehydrogenase activity; is a NAD(P)H dehydrogenase (quinone) activity
Aspect: molecular function
Evidence codes: IBA biological aspect of ancestor; IEA electronic annotation

Genes annotated directly (2):
- nqo1 (NAD(P)H dehydrogenase, quinone 1): enables, IEA
- rtn4ip1 (reticulon 4 interacting protein 1): enables, IBA
